Relations of Homo sapiens ARMC3 in MSigDB transcription factor motif sets, through Pathway Commons

ARMC3 has its expression controlled by RFX1.